GO term: helicase activity
Species: Mus musculus
Database: Gene Ontology annotations
Description: Catalysis of the reaction: ATP + H2O = ADP + phosphate, to drive the unwinding of a DNA or RNA helix.
Identifier: GO:0004386
Synonyms: ATP-dependent helicase activity
Parent terms: is a nucleic acid conformation isomerase activity; is a catalytic activity, acting on a nucleic acid; is a ATP-dependent activity
Child terms with annotated genes: DNA helicase activity (59); RNA helicase activity (73); DNA/RNA helicase activity (7)
Aspect: molecular function
Evidence codes: IBA biological aspect of ancestor; IEA electronic annotation; ISO sequence orthology; ISS sequence or structural similarity; NAS non-traceable author statement; TAS traceable author statement

Genes annotated directly (7):
- Ddx11 (DEAD/H box helicase 11): enables, IEA; ISS; ISO
- Blm (Bloom syndrome, RecQ like helicase): enables, IEA; ISO
- Chd1 (chromodomain helicase DNA binding protein 1): enables, NAS PMID:8460153
- Snrnp200 (small nuclear ribonucleoprotein 200 (U5)): enables, IEA; ISO
- Rtel1 (regulator of telomere elongation helicase 1): enables, TAS PMID:22579284; IEA
- Recql5 (RecQ protein-like 5): enables, IEA; ISO
- Ddx3x (DEAD box helicase 3, X-linked): enables, ISS PMID:28819115

Genes annotated directly: enables, IEA (19):
Aqr Ascc3 Brip1 Ddx21 Ddx50 Dna2 Ercc2 Helz Helz2 Ighmbp2 Mov10 Mov10l1 Recql Recql4 Setx Upf1 Wrn Zgrf1 Znfx1

Genes annotated directly: enables, IBA (11):
- Dhx15 (DEAH-box helicase 15)
- Dhx16 (DEAH-box helicase 16)
- Dhx29 (DExH-box helicase 29)
- Dhx32 (DEAH-box helicase 32 (putative))
- Dhx33 (DEAH-box helicase 33)
- Dhx34 (DExH-box helicase 34)
- Dhx35 (DEAH-box helicase 35)
- Dhx57 (DExH-box helicase 57)
- Dqx1 (DEAQ RNA-dependent ATPase)
- Tdrd9 (tudor domain containing 9)
- Ythdc2 (YTH domain containing 2)

Further genes annotated to more specific terms (90):
- Anxa1 (annexin A1)
- Chd1l (chromodomain helicase DNA binding protein 1-like)
- Chd8 (chromodomain helicase DNA binding protein 8)
- Chtf18 (CTF18, chromosome transmission fidelity factor 18)
- Chtf8 (CTF8, chromosome transmission fidelity factor 8)
- D1Pas1 (DNA segment, Chr 1, Pasteur Institute 1)
- Ddx1 (DEAD box helicase 1)
- Ddx10 (DEAD box helicase 10)
- Ddx17 (DEAD box helicase 17)
- Ddx18 (DEAD box helicase 18)
- Ddx19a (DEAD box helicase 19a)
- Ddx19b (DEAD box helicase 19b)
- Ddx20 (DEAD box helicase 20)
- Ddx23 (DEAD box helicase 23)
- Ddx24 (DEAD box helicase 24)
- Ddx25 (DEAD box helicase 25)
- Ddx27 (DEAD box helicase 27)
- Ddx28 (DEAD box helicase 28)
- Ddx31 (DEAD/H box helicase 31)
- Ddx39a (DEAD box helicase 39a)
- Ddx39b (DEAD box helicase 39b)
- Ddx3y (DEAD box helicase 3, Y-linked)
- Ddx4 (DEAD box helicase 4)
- Ddx41 (DEAD box helicase 41)
- Ddx42 (DEAD box helicase 42)
- Ddx43 (DEAD box helicase 43)
- Ddx46 (DEAD box helicase 46)
- Ddx47 (DEAD box helicase 47)
- Ddx49 (DEAD box helicase 49)
- Ddx5 (DEAD box helicase 5)
- Ddx51 (DEAD box helicase 51)
- Ddx52 (DExD box helicase 52)
- Ddx54 (DEAD box helicase 54)
- Ddx55 (DEAD box helicase 55)
- Ddx56 (DEAD box helicase 56)
- Ddx59 (DEAD box helicase 59)
- Ddx6 (DEAD-box helicase 6)
- Dhx30 (DExH-box helicase 30)
- Dhx36 (DEAH-box helicase 36)
- Dhx38 (DEAH-box helicase 38)
- Dhx40 (DEAH-box helicase 40)
- Dhx58 (DExH-box helicase 58)
- Dhx8 (DEAH-box helicase 8)
- Dhx9 (DExH-box helicase 9)
- Dscc1 (DNA replication and sister chromatid cohesion 1)
- Eif4a1 (eukaryotic translation initiation factor 4A1)
- Eif4a2 (eukaryotic translation initiation factor 4A2)
- Eif4a3 (eukaryotic translation initiation factor 4A3)
- Eif4a3l1 (eukaryotic translation initiation factor 4A3 like 1)
- Eif4a3l2 (eukaryotic translation initiation factor 4A3 like 2)
- Ercc3 (excision repair cross-complementing rodent repair deficiency, complementation group 3)
- Ercc6l (excision repair cross-complementing rodent repair deficiency complementation group 6 like)
- Fancm (Fanconi anemia, complementation group M)
- Fbh1 (F-box DNA helicase 1)
- G3bp1 (G3BP stress granule assembly factor 1)
- Helb (helicase (DNA) B)
- Helq (helicase, POLQ-like)
- Hfm1 (helicase for meiosis 1)
- Ifih1 (interferon induced with helicase C domain 1)
- Mcm2 (minichromosome maintenance complex component 2)
- Mcm3 (minichromosome maintenance complex component 3)
- Mcm4 (minichromosome maintenance complex component 4)
- Mcm5 (minichromosome maintenance complex component 5)
- Mcm6 (minichromosome maintenance complex component 6)
- Mcm7 (minichromosome maintenance complex component 7)
- Mcm8 (minichromosome maintenance 8 homologous recombination repair factor)
- Mcm9 (minichromosome maintenance 9 homologous recombination repair factor)
- Mre11a (MRE11A homolog A, double strand break repair nuclease)
- Mtrex (Mtr4 exosome RNA helicase)
- Nav2 (neuron navigator 2)
- Pif1 (PIF1 5'-to-3' DNA helicase)
- Polq (polymerase (DNA directed), theta)
- Rad50 (RAD50 double strand break repair protein)
- Rad51 (RAD51 recombinase)
- Rad54l2 (RAD54 like 2 (S. cerevisiae))
- Rfc2 (replication factor C (activator 1) 2)
- Rfc3 (replication factor C (activator 1) 3)
- Rfc4 (replication factor C (activator 1) 4)
- Rfc5 (replication factor C (activator 1) 5)
- Rigi (RNA sensor RIG-I)
- Ruvbl1 (RuvB-like AAA ATPase 1)
- Ruvbl2 (RuvB-like AAA ATPase 2)
- Skic2 (SKI2 subunit of superkiller complex)
- Smarcal1 (SNF2 related chromatin remodeling ATPase like 1)
- Supv3l1 (suppressor of var1, 3-like 1 (S. cerevisiae))
- Tdrd12 (tudor domain containing 12)
- Twnk (twinkle mtDNA helicase)
- Wrnip1 (Werner helicase interacting protein 1)
- Xrcc5 (X-ray repair complementing 5)
- Xrcc6 (X-ray repair cross complementing 6)
